# response to iron ion

Organism: Bos taurus
Source: Gene Ontology annotations
Aspect: biological process
Evidence codes: IEA electronic annotation

Any process that results in a change in state or activity of a cell or an organism (in terms of movement, secretion, enzyme production, gene expression, etc.) as a result of an iron ion stimulus.

Genes annotated directly (2):
- HIF1A (hypoxia inducible factor 1 subunit alpha): involved in, IEA
- TFR2 (transferrin receptor 2): involved in, IEA

Complexes and other annotated entities (2):
- Bos_taurus piRNA piR-bta-14605832: involved in, IEA
- lncRNA (ENSBTAG00000065427.1): involved in, IEA

Further genes annotated to more specific terms (5):
ACO1, BMP6, SLC25A39, SNCA, TFAP2A

Identifier: GO:0010039
Synonyms: response to iron
Parent terms: is a response to metal ion
Child terms with annotated genes: response to iron(II) ion (2); cellular response to iron ion (4)
